Organism: Mus musculus (genes given as human orthologs)
Source: Harmonizome dataset Allen Brain Atlas Adult Mouse Brain Tissue Gene Expression Profiles
Set type: tissue
Association: gene-tissue associations by differential expression of gene across tissues
Measurement: gene expression by in situ hybridization

High expression (26):
GJC1 ABHD12B SYT9 GPR151 DDAH1 IFNB1 LEF1 TLN2 ERO1B GHRHR EXTL3 PLEKHG1 NUP37 EML3 SOCS6 RAMP3 IRAG1 LRTM2 SAMD5 RAB37 GSS HCRT ADAMTS19 MB21D2 ADARB2
TNNT1

Low expression (72):
ADAM18, EGLN3, FOXA3, RAD51C, AP4E1, CCL1, MED22, PON3, DPP4, PKD1L3, SLC2A9, CYTIP, SLC17A4, STK17B, CA1, LRRC52, SI, PRKCA, TATDN3, LAS1L, PGGHG, RTEL1, GP9, PDSS2, PPP1R3B,
RYK, GIPC2, MTBP, SAMD3, SPMIP9, R3HDML, AKR1C3, TFF3, CD22, KRT36, LIPH, ADAM33, PTPRU, OOSP2, TUBE1, ZNF394, CLEC4A, PIN1, GOLGA4, CYP3A7, CD207, PTBP3, LIPF, NUDT22, ZNHIT2,
MMP21, KLHL31, CASP14, ABCC6, HCRTR2, CCR6, TRPV1, TAS2R10, RHCG, CRACR2A, SLC22A1, MIS18BP1, LCN6, CLCA4, TMC2, IL1A, ZNF595, PLCXD3, NDST3, GNAT2, GNPNAT1, LEP

Gene list: Interbrain
The posterior subdivision of the forebrain. (BRENDA Tissue and Enzyme Source Ontology, BTO_0000342)
